Organism: Macaca mulatta
Source: Gene Ontology annotations
Aspect: molecular function
Evidence codes: IEA electronic annotation

Genes annotated directly (2):
- SLC17A7 (solute carrier family 17 member 7): enables, IEA
- UCP2 (uncoupling protein 2): enables, IEA

GO term: phosphate ion uniporter activity
Catalysis of the active transport of a phosphate ion across a membrane by a mechanism involving conformational change, where energy for active transport is derived from membrane potential if the solute is charged.
Identifier: GO:0140787
Parent terms: is a phosphate transmembrane transporter activity; is a membrane potential driven uniporter activity
